Organism: Homo sapiens
Source: DisGeNET, all sources
Class: Finding

Score 0.1 to 0.3 (22):
DSP, EVC, FGFR2, FLNA, GLI3, JUP, KRT17, LMNA, NEK1, PTH1R, ZMPSTE24, POLR3A, CILK1, SPECC1L, C2CD3, INTU, MKS1, IFT122, BCL11B, EVC2, AMER1, CEP120

Disease: Natal Teeth
UMLS: C0027443
